CTD-2647L4.4
Homo sapiens, miEAA, NPInter mature

microRNAs (53):
hsa-miR-103a-2-5p hsa-miR-106a-3p hsa-miR-130a-3p hsa-miR-130b-3p hsa-miR-136-3p hsa-miR-145-3p hsa-miR-152-3p hsa-miR-15b-5p hsa-miR-16-1-3p hsa-miR-181b-3p hsa-miR-184 hsa-miR-185-3p hsa-miR-186-3p hsa-miR-195-3p hsa-miR-199a-5p hsa-miR-199b-5p hsa-miR-19b-1-5p hsa-miR-214-5p hsa-miR-296-3p hsa-miR-299-3p hsa-miR-301a-3p hsa-miR-301b-3p hsa-miR-302a-3p hsa-miR-302b-3p hsa-miR-302d-3p
hsa-miR-302e hsa-miR-3184-3p hsa-miR-335-3p hsa-miR-3666 hsa-miR-370-3p hsa-miR-372-3p hsa-miR-373-3p hsa-miR-423-5p hsa-miR-424-5p hsa-miR-4262 hsa-miR-4295 hsa-miR-4306 hsa-miR-454-3p hsa-miR-4644 hsa-miR-491-3p hsa-miR-493-5p hsa-miR-494-3p hsa-miR-497-3p hsa-miR-503-3p hsa-miR-5195-3p hsa-miR-520a-5p hsa-miR-520b-3p hsa-miR-520c-3p hsa-miR-520d-5p hsa-miR-520e-3p
hsa-miR-582-3p hsa-miR-7-2-3p hsa-miR-876-5p
